Gfap
Mus musculus, miEAA, miRTarBase mature

microRNAs (3):
mmu-miR-324-3p mmu-miR-363-5p mmu-miR-9-5p
